Organism: Bos taurus
Source: Gene Ontology annotations
Aspect: biological process
Evidence codes: IEA electronic annotation

Genes annotated directly (1):
- CYP1A1 (cytochrome P450 family 1 subfamily A member 1): involved in, IEA

GO term: lipid hydroxylation
The covalent attachment of a hydroxyl group to one or more fatty acids in a lipid.
Identifier: GO:0002933
Parent terms: is a lipid modification
